Organism: Canis lupus familiaris
Source: Gene Ontology annotations
Aspect: biological process
Evidence codes: IBA biological aspect of ancestor; IEA electronic annotation

Genes annotated directly (1):
- LYST (lysosomal trafficking regulator): involved in, IBA

Genes annotated directly: involved in, IEA (19):
- LAMTOR1 (late endosomal/lysosomal adaptor, MAPK and MTOR activator 1)
- VPS18 (VPS18 core subunit of CORVET and HOPS complexes)
- PDZD8 (PDZ domain containing 8)
- CLN3 (CLN3 lysosomal/endosomal transmembrane protein, battenin)
- GBA1 (glucosylceramidase beta 1)
- CLN6 (CLN6 transmembrane ER protein)
- TPCN2 (two pore segment channel 2)
- ZFYVE26 (zinc finger FYVE-type containing 26)
- SNAPIN (SNAP associated protein)
- ACP4 (acid phosphatase 4)
- HOOK3 (hook microtubule tethering protein 3)
- AKTIP (AKT interacting protein)
- HOOK2 (hook microtubule tethering protein 2)
- FHIP1B (FHF complex subunit HOOK interacting protein 1B)
- ABCA1 (ATP binding cassette subfamily A member 1)
- HOOK1 (hook microtubule tethering protein 1)
- LRRK2 (leucine rich repeat kinase 2)
- MYO7A (myosin VIIA)
- TFE3 (transcription factor binding to IGHM enhancer 3)

Genes annotated directly: involved in, IBA; IEA (8):
ACP2, CLN5, CLVS1, CLVS2, GAA, GNPTAB, TFEB, TMEM106B

Further genes annotated to more specific terms (17):
- RAB7A (RAB7A, member RAS oncogene family)
- RAB38 (RAB38, member RAS oncogene family)
- OSBPL11 (oxysterol binding protein like 11)
- RAB29 (RAB29, member RAS oncogene family)
- RAB7B (RAB7B, member RAS oncogene family)
- RAB32 (RAB32, member RAS oncogene family)
- CHMP3 (charged multivesicular body protein 3)
- RAB39A (RAB39A, member RAS oncogene family)
- ATP10B (ATPase phospholipid transporting 10B (putative))
- OSBPL10 (oxysterol binding protein like 10)
- ARF5 (ADP ribosylation factor 5)
- PIKFYVE (phosphoinositide kinase, FYVE-type zinc finger containing)
- CORO1A (coronin 1A)
- ARL8B (ADP ribosylation factor like GTPase 8B)
- RAB20 (RAB20, member RAS oncogene family)
- OSBPL9 (oxysterol binding protein like 9)
- RUFY4 (RUN and FYVE domain containing 4)

GO term: lysosome organization
A process that is carried out at the cellular level which results in the assembly, arrangement of constituent parts, or disassembly of a lysosome. A lysosome is a cytoplasmic, membrane-bounded organelle that is found in most animal cells and that contains a variety of hydrolases.
Identifier: GO:0007040
Synonyms: lysosome organisation
Parent terms: is a lytic vacuole organization
Child terms with annotated genes: phagolysosome assembly (11); lysosomal membrane organization (7)
